# PMC6339527-NIHMS1509067-supplement-Sup Table 2.Xls-Atac Up Homer annotated-Unnamed 14

Organism: Homo sapiens
Source: Enrichr library Rummagene signatures
Set type: gene sets mined from supplementary tables of open-access papers
Resource: https://rummagene.com/

Labelled up (155):
FEM1C, HHAT, PRDM9, CTNNA2, ARRDC3, SLC8A1, PTPRC, VAV3, SLIT3, CDH2, ETV1, FSHB, OSTN, ABCA13, EIF3E, SGIP1, DERA, KIFAP3, NRXN3, TPK1, NIBAN1, SLC39A10, NKX1-2, ANK3, MTRR,
ADGRV1, SSBP2, DIO2, CPED1, CRB1, OPA1, ANXA1, PRG4, PTHLH, POFUT3, PAM, TLE4, EEF1E1, GPD2, MAP2, PLD5, NUP35, TLE1, MCTP1, RAD51AP2, SERPINE2, DOCK2, CEP128, ZNF212, PDE4D,
GAS1, BORA, LRRTM3, TMPRSS11E, TRPM3, SGCE, MAP2K6, ATP8B4, SLC44A1, DOCK10, SMIM31, CHSY3, NPFFR2, LEPROT, CTSO, PTPN14, TCP11L2, MRPL15, THSD7B, RGS17, IL13RA2, DTWD1, RGS4, CADPS, PRDM7,
MBL2, RXFP1, SYT10, RPL22L1, SLC25A46, GNAT3, USH2A, PDGFC, GZMK, NR5A2, POU4F3, MBNL2, RGMB, ADGRL2, ACVR1C, BRINP3, HTR4, PKN2, ZFPM2, PTPRZ1, TJP2, KCNH1, NUDT12, MB21D2, GOT1,
DNAH5, CFAP95, LRP1B, GASK1B, NEDD4, B3GALT2, LRFN5, PPP1R12A, MINDY4, LNPK, PRR16, TSPAN5, KCNV1, BMPER, EDIL3, CNTN1, LRATD1, ADCY8, MAN2A1, HTR1B, OTOL1, SQOR, NTM, HNF4G, ATP10D,
PROX1, MAST4, CDH18, NBAS, ADAMTS6, ALCAM, ABCA1, MINAR2, CCNH, PCLO, EFNA5, YIPF5, DKK2, ANO3, MYT1L, SPOCK3, FAM181B, BCAT1, FAT4, OR1L8, CTTNBP2, FGB, PDE10A, TPD52L1, GAP43,
NPAS3, BMP5, GLYATL3, PCDH7, PXDN

Study: PMC6339527
